GO term: mismatch repair complex
Species: Candida parapsilosis CDC317
Database: Gene Ontology annotations
Description: Any complex formed of proteins that act in mismatch repair.
Identifier: GO:0032300
Parent terms: is a protein-containing complex; part of intracellular anatomical structure
Aspect: cellular component
Evidence codes: IEA electronic annotation

Genes annotated directly (3):
- MLH1 (mismatch repair ATPase): part of, IEA
- MLH3 (mismatch repair protein): part of, IEA
- PMS1 (ATP-binding mismatch repair protein): part of, IEA
